WAY-627615
Homo sapiens, Probes & Drugs

Targets (5):
- RAB9A (RAB9A, member RAS oncogene family): biochemical pActivity 5.6
- NPC1 (NPC intracellular cholesterol transporter 1): biochemical pActivity 5.4
- TSHR (thyroid stimulating hormone receptor): biochemical pActivity 4.5
- TP53 (tumor protein p53): biochemical pActivity 4.9
- SMN1 (survival of motor neuron 1, telomeric): biochemical pActivity 4.85
